distal arthrogryposis
Danio rerio, Alliance of Genome Resources disease annotations

A muscle tissue disease characterized by congenital joint contractures of hand and feet.

Identifier: DOID:0050646
Synonyms: distal arthrogryposis multiplex congenita
Parent terms: is a arthrogryposis multiplex congenita; is a muscle tissue disease
Child terms with annotated genes: congenital contractural arachnodactyly (2); distal arthrogryposis type 1 (17); distal arthrogryposis type 7 (5); Freeman-Sheldon syndrome (13); distal arthrogryposis type 5 (2); Schaaf-Yang syndrome (2); X-linked spinal muscular atrophy 2 (1); Distal Arthrogryposis Type 2 (22)
Evidence codes: IEA electronic annotation; TAS traceable author statement

Associated genes (26):
- adamts15a (ADAM metallopeptidase with thrombospondin type 1 motif, 15a): implicated via orthology, IEA based on ADAMTS15 (Hsa)
- fbn2 (fibrillin 2): implicated via orthology, IEA based on Fbn2 (Mmu)
- fbn3 (fibrillin 3): implicated via orthology, IEA based on Fbn2 (Mmu)
- met (MET proto-oncogene, receptor tyrosine kinase): implicated via orthology, IEA based on MET (Hsa)
- mybpc1 (myosin binding protein C1): implicated, TAS PMID:23873045
- myh6 (myosin, heavy chain 6, cardiac muscle, alpha): implicated via orthology, IEA based on Mhc (Dme)
- myh7 (myosin heavy chain 7): implicated via orthology, IEA based on Mhc (Dme)
- myh7l (myosin heavy chain 7-like): implicated via orthology, IEA based on Mhc (Dme)
- myhb (myosin, heavy chain b): implicated via orthology, IEA based on Mhc (Dme)
- myhc4 (myosin heavy chain 4): implicated via orthology, IEA based on Mhc (Dme)
- myhz1.1 (myosin, heavy polypeptide 1.1, skeletal muscle): implicated via orthology, IEA based on Mhc (Dme)
- myhz1.1l (myosin, heavy polypeptide 1.1, like): implicated via orthology, IEA based on Mhc (Dme)
- myhz1.2 (myosin, heavy polypeptide 1.2, skeletal muscle): implicated via orthology, IEA based on Mhc (Dme)
- myhz1.3 (myosin, heavy polypeptide 1.3, skeletal muscle): implicated via orthology, IEA based on Mhc (Dme)
- myhz2 (myosin, heavy polypeptide 2, fast muscle specific): implicated via orthology, IEA based on Mhc (Dme)
- smyhc1 (slow myosin heavy chain 1): implicated via orthology, IEA based on Mhc (Dme) | implicated, TAS (stl584) PMID:33016623
- smyhc2 (slow myosin heavy chain 2): implicated via orthology, IEA based on Mhc (Dme)
- smyhc3 (slow myosin heavy chain 3): implicated via orthology, IEA based on Mhc (Dme)
- tnni2a.1 (troponin I type 2a (skeletal, fast), tandem duplicate 1): implicated via orthology, IEA based on Tnni2 (Mmu)
- tnni2a.2 (troponin I type 2a (skeletal, fast), tandem duplicate 2): implicated via orthology, IEA based on Tnni2 (Mmu)
- tnni2a.3 (troponin I type 2a (skeletal, fast), tandem duplicate 3): implicated via orthology, IEA based on Tnni2 (Mmu)
- tnni2a.4 (troponin I type 2a (skeletal, fast), tandem duplicate 4): implicated via orthology, IEA based on Tnni2 (Mmu)
- tnni2b.1 (troponin I type 2b (skeletal, fast), tandem duplicate 1): implicated via orthology, IEA based on Tnni2 (Mmu)
- tnni2b.2 (troponin I type 2b (skeletal, fast), tandem duplicate 2): implicated via orthology, IEA based on Tnni2 (Mmu)
- tpm2 (tropomyosin 2 (beta)): implicated via orthology, IEA based on TPM2 (Hsa)
- zbtb42 (zinc finger and BTB domain containing 42): implicated, TAS PMID:25055871

Further genes annotated to more specific terms (9):
tnnt3b, mylpfa, cyfip1, uba1, si:dkey-11f4.7, tnnt3a, mylpfb, piezo1, ndnl2
